POTASSIUM DICHROMATE
Homo sapiens, DGIdb

Targets (5):
- APEX1 (apurinic/apyrimidinic endodeoxyribonuclease 1): DTC
- NR3C1 (nuclear receptor subfamily 3 group C member 1): DTC
- RECQL (RecQ like helicase): DTC
- RORC (RAR related orphan receptor C): DTC
- TP53 (tumor protein p53): DTC
